Transcription factor: ZNF503 (zinc finger protein 503)
Species: Homo sapiens
Database: ChEA3 tissue library, colon
Content: genes co-expressed with the factor in samples of this tissue

Co-expressed genes (300):
CRLF1, PRRT4, GABRD, ISYNA1, UBE2S, TMEM59L, ADAM11, B4GALNT1, ICAM5, FOXC1, CST6, NKX2-8, LARGE2, CILP2, CSAG3, RTN4RL2, RAC3, BOP1, GTSF1, OTX1, KLC2, HOXC9, KCNH3, FBXL16, PACSIN3,
SLC22A31, DNAAF3, IRX4, PUF60, KREMEN2, KLHL17, WNT3A, NKX6-1, TUBG1, TNNT1, GPS1, NT5C3B, POMGNT2, NAT14, NDUFAF8, CTU2, CDT1, PRAME, TUBG2, ARHGEF19, LHX2, AMH, MAGEB2, CPLX1, PPP2R2C,
SHISA8, RECQL4, NPM2, PTH2, NMU, GNAI1, DIRAS1, DKK1, CSAG2, BTG3, PSMC5, GPAT2, ZIC2, KCNQ2, SH2D5, CBX6, SPINDOC, NPW, FSCN1, M1AP, TMEM151A, CDC20, FOSL1, STMN3, CDR2L,
MRFAP1, DMKN, TNNI3, CCDC124, CHD5, ADGRL1, KHSRPP1, RP1-85D24.1, TRIM28, CGB7, LZTS2, C2CD4C, SYT3, PABPC4, ALYREF, PITX3, MAGEA2, STIP1, XAB2, CPNE7, PAX2, EMC8, TNPO2, ANKRD19P, ASIC3,
CTB-60B18.23, HGS, GPR3, GAMT, GAL, TK1, MAD2L2, CTXN1, SOX12, FGFRL1, VARS1, DBNDD1, GABRQ, TSPAN5, LMX1B, H2AX, CFAP298, HEYL, NME1, MRPL38, CBX1, PKN3, NXN, UTP4, PLEKHN1,
VWA5B2, BYSL, TMEM132A, GRIN2D, RASGEF1A, PRMT1, TAF9P3, NOC2L, PKMYT1, ASIC1, ACD, EXOSC4, CTB-60B18.22, MSX1, FAAHP1, LAPTM4B, GSTM3P1, MACROH2A2, NLGN2, WRAP73, ATAD3A, SLC4A2, AHDC1, BUD23, CCDC137,
KHDC1L, MAPK12, NKD2, EEF1A2, TRMT112, TEDC2, DUSP4, GTF2H4, TP73, HNRNPA0, RTBDN, FARSA, PELO, MAGEA3, MSLNL, TNFRSF18, PTMS, CDH22, LINGO1, SLC41A1, HES4, PLK1, NUP188, CUEDC2, MLF2,
SLC4A3, POLRMT, DHX30, DBN1, PERM1, KPNA2, LMTK3, DPH2, SNRPB, CUEDC1, FRMD5, KRTAP2-3, FXR2, NXPH4, IGF2BP3, TPBG, IER5L, TLX3, KIFC1, SNAPC4, PARP2, CDH24, NACC1, ACOT7, EMD,
FAM171A2, PIP5K1A, SPDYC, GBX1, QSOX2, TUBB4A, PTBP1, GCSH, RHPN1, HSF1, NEIL2, SRRM3, MRPL9, ARL14EPL, NCAPH2, SYTL3, INPP5E, PLAC8L1, KHSRP, SULT4A1, TYMS, RP11-114H23.3, MAP2K7, CCDC85B, USP39,
RRP9, RUVBL2, PYCR1, MALSU1, ZNF579, RNPS1, MRGBP, THOC3, ADO, CCT7, TMEM221, SLC10A4, ADGRB1, KRTAP2-2, PHF13, FTSJ3, CBARP, MAPT, GINS2, PSMC3, FOXD4, ACTR5, PLEKHH3, ELFN2, HBE1,
CRABP2, PNPLA5, GCAT, GSTT2, CCT3, UBE2O, PRMT5, DDX39A, TSSK5P, YRDC, PRR23D2, CBX2, MEIOSIN, POLD1, MAFG, KRTAP4-16, ZDHHC11, HAS3, BRSK1, MPP2, GNL1, ANKRD13B, TMEM201, PHLDA1, SLC4A11,
TONSL, MED27, CKS2, NUTF2, PRR23D1, SRP68, LAMA5, RP11-431K24.2, RNF208, NTSR1, BCL2L12, FSD1, KIF18B, CFAP46, ESPL1, RP11-1079J22.1, DNMT3B, ZNF628, TMEM147, UBFD1, ARHGAP39, NELFA, PSMB7, FANCG, LTBP3
